Gene set: PMC9159589-pgen.1010207.s019.xlsx-Table D-MITF-KO Vs WT MITF
Species: Homo sapiens
Database: Enrichr library Rummagene transcription factors
Study: PMC9159589
Set type: gene sets mined from supplementary tables of open-access papers
Resource: https://rummagene.com/

Genes (10):
GLB1L3, HDAC9, KLF8, MLPH, MME, NF2, PMEL, SLC12A7, SLC16A6, TYRP1
